reverse cholesterol transport
Rattus norvegicus, Gene Ontology annotations

The directed movement of peripheral cell cholesterol, cholest-5-en-3-beta-ol, towards the liver for catabolism.

Identifier: GO:0043691
Parent terms: is a cholesterol transport
Aspect: biological process
Evidence codes: IEA electronic annotation; ISO sequence orthology; ISS sequence or structural similarity

Genes annotated directly (4):
- Abca5 (ATP binding cassette subfamily A member 5): involved in, IEA
- Apom (apolipoprotein M): acts upstream of or within, ISO
- Scarb1 (scavenger receptor class B, member 1): involved in, ISS; ISO
- Hnf1a (HNF1 homeobox A): acts upstream of or within, ISO

Genes annotated directly: involved in, IEA; ISO (5):
Abca1, Abcg1, Apoa4, Lcat, Lipg

Genes annotated directly: involved in, ISO (4):
Apoa1, Apoa2, Apoe, Ces1d
